Gene list: Leukemia, Myeloid, Chronic-Phase
Species: Homo sapiens
Database: Harmonizome dataset HuGE Navigator Gene-Phenotype Associations
Set type: phenotype
Association: gene-phenotype associations by automated GWAS curation
Measurement: genetic association by text-mining

Genes (20):
- ABCB1 (ATP binding cassette subfamily B member 1)
- ABCC2 (ATP binding cassette subfamily C member 2)
- ABCG2 (ATP binding cassette subfamily G member 2 (JR blood group))
- ABL1 (ABL proto-oncogene 1, non-receptor tyrosine kinase)
- BAK1 (BCL2 antagonist/killer 1)
- CYP3A5 (cytochrome P450 family 3 subfamily A member 5)
- ERCC1 (ERCC excision repair 1, endonuclease non-catalytic subunit)
- ERCC2 (ERCC excision repair 2, TFIIH core complex helicase subunit)
- ERCC8 (ERCC excision repair 8, CSA ubiquitin ligase complex subunit)
- LIG1 (DNA ligase 1)
- PTPN22 (protein tyrosine phosphatase non-receptor type 22)
- RAD23B (RAD23 nucleotide excision repair protein B)
- RPA1 (replication protein A1)
- RPA3 (replication protein A3)
- SLC22A1 (solute carrier family 22 member 1)
- SLCO1B3 (solute carrier organic anion transporter family member 1B3)
- SOCS1 (suppressor of cytokine signaling 1)
- XPA (XPA, DNA damage recognition and repair factor)
- XPC (XPC complex subunit, DNA damage recognition and repair factor)
- XRCC1 (X-ray repair cross complementing 1)
